# triglyceride binding

Organism: Canis lupus familiaris
Source: Gene Ontology annotations
Aspect: molecular function
Evidence codes: IEA electronic annotation

Binding to a triester of glycerol.

Genes annotated directly (1):
- FITM1 (fat storage inducing transmembrane protein 1): enables, IEA

Identifier: GO:0017129
Synonyms: triacylglycerol binding
Parent terms: is a lipid binding
